Gene list: WM793_SKIN
Species: Homo sapiens
Database: Harmonizome dataset CCLE Cell Line Proteomics
Description: Melanoma cell line (Cancer Cell Line Encyclopedia)
Link: https://depmap.org/portal/cell_line/WM793_SKIN
Set type: cell line
Association: gene-cell line associations by differential expression of genes across cell lines
Measurement: protein expression by mass spectrometry

Genes (319):
RESF1 INO80B PRXL2B NIN ALDH3B1 TUBAL3 JAM3 NIPSNAP3A FBXO3 SPG21 SAMD4A TRMT13 PADI3 KRIT1 KANSL3 FBXL17 CAVIN2 SLIT2 KLHL11 AMMECR1 ICA1 DHODH CDC42SE2 ACOT8 RAVER1
CD274 VGLL1 WDR77 WDFY1 LSM14B SCEL RAP2C KIF3B AP1M2 NOPCHAP1 NELFCD ACADVL C10orf88 LYN GPBP1 CUEDC2 TRIM14 KDM5C RPUSD2 POLR1D PCBD1 BID CKS1B BLOC1S1 SNW1
ZWILCH ANKH VWA5A CCNA2 TGM3 MICU2 ILF3 CCDC174 CRYBG2 PFKM NCOA6 KDELR3 SEPTIN7 TMEM160 UIMC1 WDR3 STXBP2 MYG1 PSD3 MAP2K2 LGMN PRKAR1A NUP188 OPA3 ZBED3
YWHAH PSPC1 NDUFAF2 MYCBP2 USP42 TCF3 XRCC1 TLE3 LDHB VAMP2 CBFB SBDS SCAI ATP5F1B WWOX ARHGAP27 GEN1 ZFPL1 PLPP2 SRPK2 GPSM1 GSN ISOC1 KSR1 RPS20
NOC2L KPNA3 UBA6 NFKBIB TAFAZZIN DDX49 TSR3 TTC4 PIKFYVE ZFYVE27 MLLT10 PDHB MAGI1 DIPK1A CAMK1 IFRD2 MBL2 ATXN7L3 PRAF2 EZR MB HEATR6 ZNG1A DAAM1 STC2
CELSR1 SMC5 UNC13B KHDRBS1 BMP1 TXNDC5 TUBA4A TMEM209 SACK1B ATP11C KDM5D DHX15 MRPL33 APOA1 ELP5 MGMT RBM39 HNRNPA2B1 EHMT1 DICER1 BCKDHA JADE2 POGLUT3 CARD8 MTIF2
DPP4 KMT2C CORO2B PALD1 PITPNC1 CTSH GSDMD TMBIM1 AKAP5 GM2A MCFD2 UBL7 MTHFD1L NASP PLK1 DDX39B GOLM1 STK32C TEX2 TCEA1 ATP5F1C TRAF3 NOL3 NR2C2 ANO10
SLC11A2 TRAF7 RPLP2 TRIP10 TPX2 POLR2G NRBF2 EIF3K SUCLA2 SMARCA4 FOSL2 PRG2 EIF3L ZNF777 PARD3B ACIN1 ORC6 CXorf38 RAB30 LSM8 GRB7 YIPF1 COPG1 CHCHD3 YWHAQ
B3GNT2 HBS1L PEX11B RAB12 RPL10 PFKP CPA4 SSNA1 SEC13 APOOL NFX1 SUMO1 ANAPC16 C6orf132 GPRIN3 RBM34 EPHA7 IP6K1 ALDH5A1 CAPN7 UBE2L3 KCMF1 KRT73 CARD10 SMARCC2
DIP2A FCGRT CEP295 TAF1B ZFYVE21 FAM8A1 LZTS1 SLC38A12 CERS5 C8orf82 KCNAB2 ELMO3 KPNA6 DYRK1A TNNI3K GEMIN5 BCAS1 EP400 EFNA5 RXRA MYH2 SLPI DDX60 CUL5 TBCK
RANBP10 BCL2 PSMC2 USP47 JAK3 CERT1 CDC5L DOCK1 DNAJC19 BICDL2 SETMAR MACROH2A2 CBFA2T2 SMIM13 SORL1 NOP14 HDGFL3 NT5DC3 DCAF5 SH3KBP1 CEP128 OSBPL1A SDE2 SAMHD1 CCDC47
MANEAL ZNF277 ZC3H10 ACAT1 ACSL6 PRRC1 FHIT SUGP1 PTPN2 ACAD9 MMS19 PPP2CA NR5A1 LSM12 TOR1AIP1 HUS1 SMC6 ESCO1 ACOT11 RBMY1B MVK RPS19BP1 SLC2A8 HIBCH LTBP1
RBM26 KRT16 PI4KB HMOX1 PAFAH1B1 HEBP2 ACOT9 MARCHF7 CD109 STK24 GTPBP3 SLC25A21 PATL1 PHF3 SLC5A3 RSAD1 SNX18 ACSF3 SMG1
